Organism: Drosophila melanogaster
Source: FlyBase phenotype annotations (phenotypic class, or the anatomical structure affected)

Genes whose perturbation gives this phenotype (4):
- Dr (Drop): Dr<Δ68> PMID:9486795
- ap (apterous): ap<P44> PMID:1524829
- LanA (Laminin A): LanA<9-32> (embryonic stage) PMID:7781902
- numb (numb): numb<1> PMID:9428422

Phenotype: muscle cell of abdominal 4 ventral acute muscle 3
Any muscle cell (FBbt:00005074) that is part of some abdominal 4 ventral acute muscle 3 (FBbt:00058594).
Identifier: FBbt:00000781
Synonyms: A4 VA3 cell
Parent terms: is a muscle cell of ventral acute muscle 3; is a abdominal 4 ventral acute muscle cell; part of abdominal 4 ventral acute muscle 3
